# SUZ12 (SUZ12 polycomb repressive complex 2 subunit)

Organism: Homo sapiens
Source: TFLink, small-scale evidence

Targets (4):
- TWIST1 (twist family bHLH transcription factor 1): chromatin immunoprecipitation assay, inferred by curator [GTRD, ReMap, TRRUST]; PMID 29087512, 29126285, 27924024, 23836662
- HOXA9 (homeobox A9): chromatin immunoprecipitation assay, inferred by curator [GTRD, ReMap, TRRUST]; PMID 27924024, 29087512, 29126285, 15225548
- IGF2 (insulin like growth factor 2): chromatin immunoprecipitation assay, inferred by curator [GTRD, ReMap, TRRUST]; PMID 23962719, 29087512, 29126285, 27924024
- SNAI2 (snail family transcriptional repressor 2): chromatin immunoprecipitation assay, inferred by curator [GTRD, ReMap, TRRUST]; PMID 29087512, 29126285, 27924024, 23836662
